# establishment of bipolar cell polarity

Organism: Nakaseomyces glabratus CBS 138
Source: Gene Ontology annotations
Aspect: biological process
Evidence codes: IEA electronic annotation

The specification and formation of bipolar intracellular organization or cell growth patterns. Bipolar organization is the organization that is a mirror image along an axis from a plane.

Genes annotated directly (1):
- CAGL0F05885g: acts upstream of or within, IEA

Further genes annotated to more specific terms (2):
CAGL0M11396g, ROM2

Identifier: GO:0061171
Parent terms: is a establishment of cell polarity
Child terms with annotated genes: cell growth mode switching, monopolar to bipolar (2)
